# EGFR1

Organism: Rattus norvegicus
Source: NetPath, Enrichment Map gene sets
Note: members projected from human orthologs

Genes (366):
Abl2 Acp1 Actb Actn1 Actn4 Actr2 Actr3 Adam17 Adam9 Afap1l2 Ahnak Alb Aldoa Anks1a Antxr1 Anxa1 Anxa4 Ap2b1 Ap2s1 Aplp2 App Appl2 Araf Arap1 Arf4
Arhgap32 Arhgap35 Arhgap42 Arhgap5 Arhgef4 Arhgef5 Arhgef7 Asap1 Atf1 Atp1a1 Atp5f1c Axl Bad Baiap2 Baiap2l1 Bcar3 Bcl2 Braf C8h11orf52 Caskin2 Casp9 Cav1 Cav2 Cavin1 Cavin2
Cblb Cblc Cc2d1a Cd59b Cdh1 Cdh2 Cdh3 Cdk1 Cdk2 Cdk5 Cdv3 Cebpa Cebpb Cfl1 Clta Cltc Col17a1 Creb1 Crk Crkl Csk Cstb Ctbp1 Ctnnal1 Ctnnd1
Cttn Cyld Cysrt1 Dab2 Dapp1 Dcbld2 Ddx3x Ddx6 Dlg3 Dok1 Dok2 Dsg2 Dsp Dynll1 Dyrk1a Dyrk1b Dyrk3 Dyrk4 Eef1a2 Efnb2 Egf Egfr Eif4ebp1 Eif4g1 Elf3
Elk1 Elk4 Elmo2 Eno1 Ensa Epha1 Epha2 Epha4 Ephb1 Ephb2 Ephb3 Epn1 Epn2 Epn3 Eps15l1 Erbb2 Erbb3 Errfi1 Esyt1 Etl4 Flnb Flot1 Fos Foxo1 Foxo4
Frk Frs2 Frs3 Fyn Gab1 Git1 Git2 Gja1 Gprc5a Grb10 Grb14 Grb7 Gsk3a Gsk3b Gsn Hat1 Hdac1 Hip1 Hipk2 Hipk3 Hnrnpdl Hnrnpr Hras Hspe1 Htt
Il17rd Inppl1 Insr Iqgap1 Irs2 Itch Itga3 Itgb1 Itgb4 Itsn2 Jak1 Jak2 Jun Jund Jup Khdrbs1 Kirrel1 Kit Klf11 Kras Krt17 Krt18 Krt7 Krt8 Laptm4a
Lck Ldlr Limd1 Lpp Lsr Lyn Magi1 Map2k1 Map2k2 Map2k3 Map2k7 Map3k14 Map3k3 Map3k4 Map4k5 Mapk1 Mapk14 Mapk8 Mapk9 Met Mink1 Mprip Mpzl1 mt-Co2 Mta2
Mtor Mvp Myc Myh9 Myl12b Myo6 Nck1 Nck2 Ncoa3 Nectin1 Nedd4 Nedd9 Nfkb1 Nos3 Otud6b Pak1 Pard3 Pdgfrb Pdlim1 Pdpk1 Pdzd11 Pebp1 Pfn1 Phldb2 Phlpp1
Phpt1 Pias3 Pik3c2b Pik3cb Pik3cd Pik3cg Pik3r1 Pik3r2 Pik3r3 Pitpna Pkm Pkn2 Pkp2 Pkp3 Pkp4 Plcg1 Plcg2 Pld1 Pld2 Plec Plekhn1 Plscr1 Ppp1r14b Prkaa1 Prkaa2
Prkca Prkcd Prkcg Prkci Prkd1 Prkx Prpf4b Pten Ptk2 Ptk2b Ptpn1 Ptpn12 Ptpn18 Ptpn23 Ptpn6 Ptpra Ptpre Ptprf Ptprr Pttg1ip Pygb Rab5a Rac1 Racgap1 Raf1
Ralb Ralbp1 Ralgds Rbbp7 Rbck1 Rbm3 Rela Reps2 Rgs16 Rhoa Rictor Rin1 Ripk1 Rpl30 Rplp0 Rps10 Rps2 Rps6ka1 Rps6ka2 Rps6ka3 Rps6ka5 S100a10 S100a11l1 Scamp3 Scrib
Sdc1 Sdc3 Sdc4 Sdcbp Sfpq Sh3bgrl Sh3gl3 Sh3kbp1 Sirpa Slc12a7 Slc25a5 Slc38a2 Slc5a5 Slitrk6 Smad2 Smad3 Smu1 Snca Snrpd2 Snx33 Snx5 Socs1 Socs3 Sp1 Spry1
Spry2 Spry4 Stam Stambp Stat2 Stat5a Stat5b Stip1 Stk11 Stx4 Tagln2 Tfg Tfrc Tgif1 Tjp2 Tkt Tln1 Tnip1 Tnk2 Tns1 Tns2 Tns4 Tollip Tom1 Tom1l2
Tp53 Trim29 Ubash3b Usp31 Usp6nl Vasp Vav1 Vav2 Vcl Vim Wbp2 Ywhab Ywhaz Zdhhc5 Zfyve16 Zpr1
